Gene list: Cryopyrin-Associated Periodic syndromes (CAPS)
Species: Homo sapiens
Database: Enrichr library Rare Diseases GeneRIF ARCHS4 Predictions
Set type: genes associated with a disease
Resource: https://www.ncbi.nlm.nih.gov/gene/about-generif

Genes (200):
ABTB1, AC018755.18, ACSL1, ADA2, ADAM8, ADGRE1, ADGRE2, ADGRE5, ADORA2A, AIF1, ALOX5, AMPD3, AOAH, AP5B1, APBB1IP, APOBEC3A, APOBR, AQP9, ARAP1, ARHGAP25, ARHGAP27, ARHGAP30, ARHGAP9, ARRB2, ATG16L2,
BACH1, BCL3, C19orf38, C5AR1, CASP4, CASP5, CCR1, CCRL2, CD300E, CD300LB, CD4, CD53, CDC42SE1, CEACAM3, CFP, CHST15, CLEC12A, CLEC4E, CLEC7A, CPPED1, CSF2RB, CTSS, CXCR1, CYBB, CYTH4,
DDX60L, DOCK2, DOCK8, DOK3, DPEP2, EFHD2, EHD1, ELF4, EMILIN2, EVI2B, FCER1G, FCGR2C, FCGR3A, FCN1, FFAR2, FGL2, FGR, FMNL1, FPR1, FPR2, GBP2, GLIPR2, GLT1D1, GMIP, GPR84,
GPSM3, HCAR2, HCK, HCLS1, HK3, HLA-B, HLA-E, HRH2, ICAM3, IFNGR2, IGSF6, IL10RA, IL17RA, IL6R, IRAK3, IRF1, ITGAM, ITGAX, JAML, LAPTM5, LCP1, LCP2, LGALS9, LILRA1, LILRA2,
LILRA5, LILRA6, LILRB1, LILRB2, LILRB3, LIPN, LITAF, LRRC25, LSP1, LYN, MEFV, MNDA, MPEG1, MS4A7, MX2, MXD1, MYD88, MYO1F, MYO1G, NADK, NAMPT, NCF1, NCF1B, NCF1C, NCF2,
NCF4, NCKAP1L, NFAM1, NFKB1, NINJ1, NOD2, OGFRL1, OSCAR, P2RY13, PARVG, PIK3AP1, PIK3R5, PILRA, PLAUR, PLBD1, PLCB2, PLEK, PLEKHO2, PLXNC1, PPP1R18, PRKCD, PTAFR, PTGS2, PTPN6, PTPRC,
PTPRE, RASGRP4, RASSF2, RASSF5, RELT, RHOG, RIN3, RNF149, RNF19B, RPS6KA1, SECTM1, SELPLG, SIGLEC14, SIGLEC5, SIGLEC9, SIRPB1, SIRPB2, SLC11A1, SLC15A3, SLC43A2, SMAP2, SPI1, SQOR, STX11, STXBP2,
SYK, TBXAS1, TCIRG1, THEMIS2, TLR1, TLR2, TLR4, TLR6, TLR8, TMEM71, TNFAIP2, TNFRSF10C, TNFRSF1B, TNIP1, TREM1, TREML4, TYMP, TYROBP, VASP, VAV1, VNN2, VSIR, WAS, WIPF1, ZC3H12A
